WAY-344224
Homo sapiens, Probes & Drugs

Targets (6):
- NPSR1 (neuropeptide S receptor 1): biochemical pActivity 5.0
- LMNA (lamin A/C): biochemical pActivity 5.5
- RORC (RAR related orphan receptor C): biochemical pActivity 5.1
- HTT (huntingtin): biochemical pActivity 4.85
- POLB (DNA polymerase beta): biochemical pActivity 5.45
- ALDH1A1 (aldehyde dehydrogenase 1 family member A1): biochemical pActivity 5.95
